Gene list: 17349526-Table1
Species: Homo sapiens
Database: Harmonizome dataset GeneSigDB Published Gene Signatures
Study: PMID:17349526
Link: http://genesigdb.org/genesigdb/signaturedetail.jsp?signatureId=17349526-Table1
Set type: PubMedID
Association: gene-PubMedID associations by PubMedID of publication reporting gene signature
Measurement: association by data aggregation

Genes (31):
- ACVR1B (activin A receptor type 1B)
- ARAF (A-Raf proto-oncogene, serine/threonine kinase)
- CCL2 (C-C motif chemokine ligand 2)
- CCN1 (cellular communication network factor 1)
- CCN2 (cellular communication network factor 2)
- CCR2 (C-C motif chemokine receptor 2)
- CDK2 (cyclin dependent kinase 2)
- CXCR4 (C-X-C motif chemokine receptor 4)
- FASLG (Fas ligand)
- FBLN5 (fibulin 5)
- FGF2 (fibroblast growth factor 2)
- FOS (Fos proto-oncogene, AP-1 transcription factor subunit)
- HLA-DPA1 (major histocompatibility complex, class II, DP alpha 1)
- KLF10 (KLF transcription factor 10)
- KLF9 (KLF transcription factor 9)
- MAPK3 (mitogen-activated protein kinase 3)
- MGP (matrix Gla protein)
- MMP25 (matrix metallopeptidase 25)
- MMP3 (matrix metallopeptidase 3)
- MMP7 (matrix metallopeptidase 7)
- PDGFRA (platelet derived growth factor receptor alpha)
- RAB27A (RAB27A, member RAS oncogene family)
- RAPGEF5 (Rap guanine nucleotide exchange factor 5)
- SKAP1 (src kinase associated phosphoprotein 1)
- TIE1 (tyrosine kinase with immunoglobulin like and EGF like domains 1)
- TP53BP2 (tumor protein p53 binding protein 2)
- USP11 (ubiquitin specific peptidase 11)
- VIM (vimentin)
- ZFP36 (ZFP36 zinc finger CCCH-type)
- ZNF177 (zinc finger protein 177)
- ZNF32 (zinc finger protein 32)
